Transcription factor: ztf-2 (Zinc finger protein ztf-2) (part 3 of 4)
Species: Caenorhabditis elegans
Database: TF2DNA, genes with a predicted binding site upstream

Predicted targets, continued:
M110.9, M117.3, M142.5, M142.8, M151.2, M151.3, M151.7, M151.9, M162.5, M162.7, M163.1, M163.10, M163.11, M163.5, M176.11, M176.4, M18.3, M195.2, M195.4, M199.134, M199.7, M199.9, M28.2, M28.8, M28.9,
M57.2, M6.11, M6.4, M60.6, M7.12, M7.8, M70.1, M88.3, M88.4, maa-1, mab-10, mab-21, mab-23, mab-3, mab-5, mac-1, madd-2, madd-3, madd-4, madf-10, madf-2, madf-5, madf-6, madf-9, maf-1,
mafr-1, mag-1, mage-1, magi-1, magu-1, magu-2, magu-3, magu-4, mai-2, mak-1, mak-2, mals-1, malt-1, mam-2, mam-3, mam-4, mam-5, mam-6, manf-1, mans-2, mans-3, mans-4, maoc-1, map-1, map-2,
maph-1.2, maph-9, marc-1, marc-2, marc-3, marc-4, mars-1, mask-1, mat-1, mat-3, math-10, math-13, math-15, math-16, math-17, math-2, math-20, math-21, math-24, math-25, math-26, math-27, math-29, math-3, math-31,
math-32, math-33, math-34, math-35, math-38, math-4, math-40, math-41, math-43, math-44, math-45, math-5, math-50, math-8, mau-2, mau-8, max-1, max-2, mbd-2, mbk-2, mboa-1, mboa-3, mboa-4, mboa-6, mbr-1,
mbtr-1, mbug-1, mca-1, mce-1, mcm-10, mcm-2, mcm-3, mcm-4, mcm-5, mcm-7, mcp-1, mct-1, mct-2, mct-3, mct-6, mctp-1, mdf-2, mdh-1, mdt-11, mdt-18, mdt-19, mdt-20, mdt-21, mdt-26, mdt-27,
mdt-28, mdt-29, mdt-31, mdt-4, mdt-6, mec-1, mec-14, mec-15, mec-17, mec-18, mec-19, mec-2, mec-4, mec-7, mec-8, mec-9, mecr-2, meg-4, mei-1, mek-2, mel-11, mel-28, melo-1, melo-2, melo-3,
memb-1, memb-2, memi-2, mes-1, mes-4, met-1, met-2, metl-13, metl-17, metl-18, mett-10, mev-1, mex-1, mex-5, mex-6, mfap-1, mfb-1, mff-2, mfsc-1, mfsd-12, mfsd-13.2, mfsd-6, mfsd-8.1, mfsd-8.2, mfsd-8.3,
mfsd-8.5, mgl-1, mgrn-1, mib-1, micu-1, micu-3, mig-10, mig-13, mig-15, mig-17, mig-18, mig-2, mig-32, mig-39, mig-5, miga-1, mihp-1, mihp-2, mip-2, mir-8199, miro-1, mis-12, misc-1, miz-1, mjl-1,
mkk-4, mks-2, mks-3, mks-6, mksr-1, mlc-2, mlc-6, mlck-1, mlh-1, mls-2, mlt-10, mlt-11, mlt-2, mlt-4, mlt-7, mltn-1, mltn-11, mltn-2, mltn-3, mltn-4, mltn-5, mltn-7, mltn-9, mmaa-1, mmad-1,
mmcm-1, mml-1, mnat-1, mnk-1, mnp-1, mnr-1, moa-2, mob-1, mob-3, moc-6, mod-1, mod-5, moe-3, mog-2, mog-5, mogs-1, molo-1, mom-2, mon-2, mop-25.1, mop-25.3, mpdu-1, mpk-2, mppa-1, mppb-1,
mppe-1, mps-2, mps-3, mps-4, mpst-1, mpst-2, mpst-3, mpst-4, mpst-7, mpz-1, mpz-5, mrck-1, mre-11, mrg-1, mrp-2, mrp-3, mrp-4, mrp-6, mrp-8, mrpl-12, mrpl-15, mrpl-16, mrpl-17, mrpl-18, mrpl-19,
mrpl-2, mrpl-20, mrpl-21, mrpl-22, mrpl-23, mrpl-28, mrpl-30, mrpl-36, mrpl-37, mrpl-39, mrpl-4, mrpl-40, mrpl-41, mrpl-46, mrpl-47, mrpl-48, mrpl-49, mrpl-50, mrpl-51, mrpl-53, mrpl-9, mrps-11, mrps-12, mrps-15, mrps-17,
mrps-18.C, mrps-18B, mrps-18C, mrps-2, mrps-22, mrps-23, mrps-25, mrps-30, mrps-33, mrps-35, mrps-5, mrt-1, mrt-2, msa-1, msd-1, msd-2, msd-3, msd-4, msh-2, msh-5, msh-6, msp-113, msp-142, msp-152, msp-33,
msp-38, msp-45, msp-49, msp-53, msp-56, msp-63, msp-64, msp-65, msp-77, msp-81, msra-1, msrp-1, msrp-3, msrp-4, msrp-5, msrp-6, mtcl-1, mtcu-1, mtcu-2, mter-4, mtg-1, mth-1, mth-2, mtl-1, mtl-2,
mtm-9, mtq-2, mtr-4, mtre-1, mtrf-1L, mttu-1, mtx-2, mul-1, mup-2, mus-101, mus-81, mut-15, mut-16, mvb-12, myo-1, myo-2, myo-3, myo-6, myrf-1, myrf-2, mys-1, mys-4, mzt-1, nabp-1, nac-1,
nac-2, nac-3, nap-1, nape-1, nape-2, nas-1, nas-12, nas-14, nas-15, nas-16, nas-17, nas-19, nas-24, nas-27, nas-28, nas-30, nas-31, nas-33, nas-5, nas-6, nasp-1, natb-1, natc-1, natc-2, nbet-1,
nbs-1, nca-2, ncam-1, ncap-1, nceh-1, ncr-1, ncs-1, ncs-4, ncs-7, ncx-1, ncx-10, ncx-2, ncx-3, ncx-5, ncx-8, ncx-9, ndc-80, ndg-4, ndrr-1, ndrr-2, ndua-12, ndua-13, ndua-5, ndua-7, ndua-8,
ndub-10, ndub-2, ndub-3, ndub-5, ndub-6, ndub-7, nduc-2, nduf-5, ndus-8, nduv-3, ndx-2, ndx-3, nefr-1, neg-1, nekl-2, nekl-3, nekl-4, nemp-1, nep-1, nep-12, nep-13, nep-14, nep-17, nep-19, nep-2,
nep-21, nep-22, nep-23, nep-24, nep-25, nep-26, nep-4, nep-5, nep-6, nep-7, nep-8, neto-1, nex-1, nex-4, nfi-1, nfki-1, nfm-1, nfs-1, nfx-1, nfyb-1, nfyc-1, ngp-1, nhj-1, nhl-2, nhr-103,
nhr-104, nhr-105, nhr-106, nhr-108, nhr-11, nhr-114, nhr-115, nhr-116, nhr-118, nhr-12, nhr-120, nhr-121, nhr-123, nhr-124, nhr-125, nhr-126, nhr-127, nhr-128, nhr-13, nhr-130, nhr-131, nhr-132, nhr-133, nhr-134, nhr-136,
nhr-138, nhr-14, nhr-145, nhr-149, nhr-150, nhr-152, nhr-154, nhr-155, nhr-157, nhr-158, nhr-159, nhr-16, nhr-161, nhr-163, nhr-165, nhr-166, nhr-168, nhr-17, nhr-170, nhr-172, nhr-176, nhr-177, nhr-178, nhr-180, nhr-181,
nhr-182, nhr-185, nhr-188, nhr-19, nhr-190, nhr-193, nhr-198, nhr-199, nhr-2, nhr-20, nhr-202, nhr-204, nhr-205, nhr-206, nhr-209, nhr-210, nhr-211, nhr-213, nhr-215, nhr-216, nhr-217, nhr-219, nhr-223, nhr-226, nhr-228,
nhr-229, nhr-23, nhr-232, nhr-234, nhr-235, nhr-236, nhr-237, nhr-241, nhr-243, nhr-244, nhr-245, nhr-246, nhr-247, nhr-249, nhr-25, nhr-251, nhr-254, nhr-255, nhr-256, nhr-259, nhr-264, nhr-265, nhr-266, nhr-27, nhr-271,
nhr-274, nhr-276, nhr-277, nhr-278, nhr-28, nhr-280, nhr-282, nhr-286, nhr-287, nhr-288, nhr-290, nhr-30, nhr-31, nhr-34, nhr-35, nhr-38, nhr-39, nhr-4, nhr-41, nhr-42, nhr-45, nhr-51, nhr-52, nhr-55, nhr-56,
nhr-60, nhr-61, nhr-62, nhr-65, nhr-66, nhr-67, nhr-70, nhr-72, nhr-77, nhr-78, nhr-79, nhr-8, nhr-81, nhr-83, nhr-84, nhr-85, nhr-87, nhr-88, nhr-9, nhr-90, nhr-91, nhr-92, nhr-95, nhr-96, nhr-99,
nhx-2, nhx-3, nhx-4, nhx-5, nhx-6, nhx-9, nid-1, nipa-1, nipi-3, nipi-4, nit-1, nkat-1, nkat-3, nkb-3, nkcc-1, nlg-1, nlp-10, nlp-101, nlp-11, nlp-12, nlp-13, nlp-14, nlp-16, nlp-17, nlp-18,
nlp-2, nlp-21, nlp-22, nlp-24, nlp-26, nlp-30, nlp-32, nlp-33, nlp-34, nlp-39, nlp-41, nlp-45, nlp-46, nlp-47, nlp-48, nlp-49, nlp-5, nlp-50, nlp-51, nlp-52, nlp-57, nlp-59, nlp-6, nlp-61, nlp-68,
nlp-76, nlp-78, nlp-79, nlp-8, nlp-82, nlp-89, nlt-1, nmat-1, nmgp-1, nmr-1, nmr-2, nmrk-1, nmt-1, nmtn-1, nmur-2, nmur-3, nmy-1, nmy-2, noa-1, noah-2, noca-1, noca-2, nog-1, nol-10, nol-14,
nol-6, nol-9, nola-3, nonu-1, nos-1, nos-3, nosr-1, nova-1, npa-1, npax-1, npax-2, npax-3, nphp-4, npp-10, npp-13, npp-16, npp-18, npp-19, npp-2, npp-22, npp-3, npp-4, npp-6, npp-8, npp-9,
npr-1, npr-10, npr-11, npr-12, npr-13, npr-15, npr-16, npr-17, npr-19, npr-24, npr-27, npr-29, npr-30, npr-36, npr-37, npr-38, npr-39, npr-40, npr-43, npr-44, npr-5, npr-8, nprl-2, nra-2, nra-3,
nra-4, nrde-2, nrde-3, nrf-5, nrfl-1, nse-1, nse-4, nspa-1, nspa-2, nspa-3, nspa-4, nspa-5, nspa-9, nspb-1, nspb-10, nspb-11, nspb-2, nspb-3, nspb-4, nspb-5, nspb-6, nspb-7, nspd-4, nspd-7, nspd-8,
nspd-9, nspe-2, nspe-3, nspe-6, nspe-7, nspg-1, nspg-10, nspg-3, nspg-5, nspg-7.1, nspg-8, nspg-9, nsph-1.1, nsph-2, nsph-3.2, nsph-4.3, nssp-1, nssp-11, nssp-13, nssp-14, nssp-16, nssp-18, nssp-20, nssp-22, nssp-23,
nssp-24, nssp-25, nssp-3, nssp-30, nssp-34, nssp-36, nssp-37, nssp-38, nssp-39, nssp-4, nssp-40, nssp-41, nssp-42, nssp-43, nssp-44, nssp-45, nssp-46, nssp-48, nssp-5, nssp-52, nssp-53, nssp-54, nssp-55, nssp-56, nssp-61,
nssp-62, nssp-63, nssp-64, nssp-65, nssp-66, nssp-67, nssp-68, nssp-71, nssp-72, nssp-74, nssp-76, nssp-78, nssp-79, nssp-8, nssp-81, nssp-84, nssp-85, nssp-86, nssp-88, nssp-89, nssp-90, nssp-91, nst-1, nstp-1, nstp-10,
nstp-4, nstp-5, nstp-6, nstp-7, nsun-1, nsun-2, nsy-7, ntc-1, ntl-11, ntl-2.1, ntl-3, ntl-4, ntp-1, ntr-1, nuaf-7, nubp-1, nuc-1, nud-2, numr-1, numr-2, nuo-1, nuo-3, nuo-4, nuo-5, nuo-6,
nxf-1, nxf-2, nxnr-1, nyn-2, nyn-3, oac-1, oac-12, oac-16, oac-17, oac-20, oac-21, oac-22, oac-23, oac-24, oac-25, oac-26, oac-27, oac-28, oac-31, oac-39, oac-4, oac-41, oac-42, oac-43, oac-44,
oac-45, oac-48, oac-51, oac-52, oac-53, oac-54, oac-56, oac-6, oac-7, oac-8, oatr-1, obr-2, obr-3, obr-4, ocam-1, ocr-1, ocr-2, ocr-3, oct-1, odc-1, odd-1, odr-1, odr-2, odr-4, odr-8,
oef-1, oga-1, ogr-2, oig-2, oig-4, old-2, oma-1, oma-2, ooc-5, ops-1, ora-1, orai-1, orc-1, orc-3, orc-5, osg-1, osgn-1, osm-1, osm-3, osm-6, osm-8, osm-9, osp-1, ost-1, osta-3,
ostf-4, otpl-1, otpl-2, otpl-3, otpl-4, otpl-5, otpl-6, otpl-7, otpl-8, otub-1, otub-2, otub-3, otub-4, oxa-1, oxi-1, paa-1, pac-1, pacl-1, pad-2, paf-1, pafo-1, pah-1, paic-1, pals-1, pals-10,
pals-16, pals-17, pals-18, pals-2, pals-22, pals-24, pals-25, pals-29, pals-3, pals-30, pals-31, pals-32, pals-33, pals-34, pals-36, pals-37, pals-4, pals-40, pals-9, pam-1, paml-1, pamn-1, pan-1, pana-1, panl-2,
pap-2, paqr-2, paqr-3, par-2, par-3, par-4, par-5, par-6, parg-1, parp-1, parp-2, pars-1, pas-1, pas-2, pas-3, pas-4, pas-5, pas-6, pat-12, pat-2, pat-3, pax-2, pbo-1, pbo-5, pbs-3,
pbs-4, pbs-5, pbs-6, pbs-7, pcca-1, pcdr-1, pck-1, pck-2, pcp-1, pcp-3, pct-1, PDB1.1, pdcd-2, pde-3, pde-5, pde-6, pdf-1, pdha-1, pdhb-1, pdi-3, pdl-1, pdpr-1, pdr-1, pdtf-1, pdzd-8,
pei-1, peli-1, pen-2, penr-1, pept-2, perm-2, perm-4, perm-5, pes-1, pes-10, pes-23, pes-5, pes-7, pes-8, pes-9, pfas-1, pfd-3, pfd-4, pfd-6, pfk-1.1, pfkb-1.2, pfn-1, pfn-2, pfn-3, pfs-2,
pgal-1, pgam-5, pgap-1, pgap-2, pghm-1, pgl-1, pgm-2, pgm-3, pgp-1, pgp-10, pgp-11, pgp-13, pgp-14, pgp-3, pgp-4, pgp-5, pgp-6, pgp-7, pgp-8, pgp-9, pgph-1, pgph-3, pgs-1, pha-2, pha-4,
phat-1, phat-2, phat-3, phat-7, phb-1, phb-2, phdh-1, phf-10, phf-14, phf-15, phf-30, phf-32, phf-34, phf-5, phg-1, phip-1, phka-1, phkb-1, pho-11, pho-12, pho-13, pho-14, pho-4, pho-5, pho-6,
php-3, phyh-1, pid-3, pie-1, pifk-1A, pifk-1B, pigb-1, pigc-1, pigg-1, pigl-1, pigu-1, pigv-1, pigw-1, pigx-1, pink-1, pinn-1, pipp-4P, pir-1, pir-2, pitr-5, pitr-6, pix-1, pkal-1, pkc-1, pkc-3,
pkg-2, pkn-1, pks-1, plag-15, plc-1, plc-4, pld-1, plep-1, plk-1, plk-2, plp-1, plp-2, plpp-1.1, plpp-1.2, plpp-1.3, plr-1, plst-1, plx-2, pmk-1, pmk-2, pmlr-1, pmp-2, pmp-3, pmpl-1, pmt-1,
pnc-1, png-1, pnk-1, pnk-4, pno-1, pnp-1, pnpt-1, pole-1, pole-2, polg-1, polh-1, polq-1, poml-1, poml-2, poml-3, popl-7, pos-1, pot-1, pot-2, pot-3, ppfr-1, ppfr-2, ppfr-4, ppgn-1, pph-4.1,
pph-4.2, pph-5, pph-6, pph-7, ppk-2, ppk-3, ppm-1.D, ppm-1.G, pps-1, pqbp-1.2, pqm-96, pqn-11, pqn-13, pqn-15, pqn-16, pqn-18, pqn-2, pqn-20, pqn-22, pqn-24, pqn-25, pqn-26, pqn-27, pqn-29, pqn-35,
pqn-39, pqn-42, pqn-48, pqn-53, pqn-54, pqn-57, pqn-62, pqn-63, pqn-67, pqn-68, pqn-70, pqn-71, pqn-72, pqn-73, pqn-76, pqn-79, pqn-8, pqn-80, pqn-82, pqn-83, pqn-84, pqn-88, pqn-94, pqn-96, praf-3,
prdh-1, prdm-14, prdx-2, prdx-3, prel-3, prg-1, prhg-1, pri-1, pri-2, prk-1, prk-2, prkl-1, prmn-1, prmt-4, prmt-5, prmt-6, prom-1, pros-1, prp-17, prp-3, prp-31, prp-38, prp-39, prp-40, prp-6,
prp-8, prp-9, prps-1, prx-1, prx-10, prx-13, prx-14, prx-3, prx-6, psa-3, psd-1, psf-1, psf-2, psf-3, psme-4, pssy-1, pssy-2, pst-1, pst-2, pstk-1, ptb-1, ptc-1, ptl-1, ptp-1, ptp-3,
ptp-4A2, ptp-5.2, ptp-8, ptpn-22, ptps-1, ptr-10, ptr-12, ptr-15, ptr-16, ptr-17, ptr-19, ptr-21, ptr-22, ptr-24, ptr-25, ptr-3, ptr-4, ptr-9, ptrg-1, ptrn-1, pud-1.1, pud-1.2, pud-2.1, pud-2.2, pud-3,
pud-4, pudl-2, puf-11, puf-4, puf-5, puf-8, puf-9, pugs-1, pugs-10, pugs-11, pugs-2, pugs-3, pugs-4, pugs-8, pugs-9, pup-2, pup-3, pvf-1, pxf-1, pxn-1, pyc-1, pycr-1, pycr-4, pygl-1, pygo-1,
pyk-1, pzf-1, pzls-1, qars-1, qns-1, qua-1, qui-1, R01B10.2, R01B10.3, R01E6.2, R01E6.7, R01H2.1, R01H2.2, R01H2.4, R02C2.1, R02D3.8, R02D5.3, R02D5.8, R02D5.9, R02E12.4, R02E4.1, R02E4.2, R02E4.3, R02F11.1, R02F11.2,
R02F11.3, R03A10.5, R03C1.1, R03D7.15, R03G5.6, R03G8.6, R03H10.4, R04A9.1, R04A9.3, R04A9.6, R04A9.9, R04B3.1, R04B3.2, R04B5.5, R04B5.7, R04D3.3, R04D3.4, R04E5.7, R04E5.8, R04F11.2, R04F11.3, R04F11.5, R05A10.1, R05A10.7, R05A10.8,
R05C11.2, R05D11.9, R05D3.3, R05D3.5, R05D3.6, R05D3.8, R05D7.1, R05D7.2, R05G6.10, R05G6.12, R05G6.5, R05G9.3, R05H10.1, R05H10.3, R05H11.1, R05H11.2, R06A10.1, R06A10.3, R06A10.4, R06B10.7, R06B9.5, R06C7.6, R06F6.12, R06F6.8, R07A4.3,
R07B1.13, R07B1.5, R07B1.7, R07B1.9, R07B7.10, R07B7.2, R07B7.6, R07C12.1, R07C12.3, R07C12.4, R07D5.2, R07E3.1, R07E4.1, R07E4.3, R07E5.15, R07E5.17, R07E5.4, R07G3.7, R07G3.8, R07H5.9, R08A2.1, R08A2.2, R08A2.5, R08A2.7, R08A2.9,
R08B4.3, R08C7.1, R08C7.11, R08D7.5, R08D7.7, R08E3.2, R08E3.3, R08E5.1, R08F11.4, R09A1.3, R09A8.1, R09B5.11, R09D1.13, R09D1.14, R09E10.10, R09E10.5, R09E10.6, R09E10.8, R09F10.3, R09H10.1, R09H10.3, R102.11, R102.3, R102.4, R102.8,
R105.1, R106.1, R107.5, R10A10.1, R10D12.1, R10D12.13, R10D12.15, R10D12.6, R10D12.7, R10E11.9, R10E12.2, R10E4.1, R10E4.11, R10E4.7, R10E8.1, R10E8.2, R10E8.5, R10E8.6, R10E8.8, R10F2.4, R10F2.5, R10H10.3, R10H10.7, R11.4, R119.1,
R119.3, R11A5.3, R11D1.1, R11D1.13, R11D1.3, R11D1.4, R11D1.7, R11E3.2, R11F4.1, R11F4.2, R11F4.3, R11G1.1, R11G1.2, R11G1.7, R11G10.4, R11G11.3, R11H6.2, R11H6.4, R12B2.7, R12B2.8, R12C12.4, R12C12.7, R12C12.8, R12C12.9, R12E2.7,
R12G8.1, R13A1.1, R13A1.7, R13D11.1, R13D11.3, R13H4.2, R13H4.6, R13H4.7, R13H7.2, R13H9.6, R144.11, R144.13, R144.19, R144.3, R148.3, R148.7, R151.1, R151.4, R151.8, R155.3, R155.4, R160.2, R160.3, R160.4, R160.5,
R166.3, R186.8, R193.1, R193.3, R53.5, R74.8, rab-10, rab-14, rab-18, rab-19, rab-30, rab-35, rab-5, rab-7, rab-8, rabi-1, rabn-5, rabr-2, rabr-4, rabx-5, rack-1, rad-50, rad-54.B, rad-54.L, rad-54.L2,
rae-1, raga-1, ragc-1, ral-1, ran-3, rap-1, rap-2, rars-1, ras-1, ras-2, rba-1, rbc-2, rbf-1, rbm-12, rbm-17, rbm-22, rbm-25, rbm-26, rbm-28, rbm-3.1, rbm-34, rbm-39, rbm-42, rbm-5, rbm-7,
rbmx-2, rcat-1, rcq-5, rde-1, rde-10, rde-11, rde-12, rde-3, rde-4, rde-8, rdl-1, rdy-2, rec-8, ref-2, rege-1, rei-1, rei-2, rep-1, reps-1, rer-1, ret-1, rev-3, rexd-1, rfc-3, rfgp-1,
rfgp-2, rfip-1, rfip-2, rfp-1, rft-2, rga-1, rga-2, rga-3, rga-4, rga-5, rga-6, rgba-1, rgr-1, rgs-10, rgs-11, rgs-2, rgs-4, rgs-6, rgs-8.1, rgs-8.2, rha-2, rhgf-1, rhr-1, rhr-2, rhy-1,
rib-2, ric-19, ric-3, ric-4, ric-7, ric-8, rict-1, rif-1.1, rif-1.2, rig-1, rig-3, rig-5, rig-6, rike-1, ril-2, rilp-1, rimb-1, riok-1, rips-1, rlbp-1, rle-1, rmd-1, rmd-2, rmd-5, rme-4,
rme-6, rme-8, rmh-1, rml-1, rml-3, rml-5, rnf-121, rnf-126, rnf-5, rnh-1.0, rnh-1.1, rnh-1.2, rnp-1, rnp-3, rnp-6, rnp-7, rnt-1, rod-1, rog-1, rol-1, rol-6, rom-1, rom-3, rom-4, rom-5,
romo-1, rop-1, row-1, rpa-1, rpa-2, rpa-3, rpa-4, rpac-19, rpac-40, rpap-2, rpb-2, rpb-5, rpb-6, rpb-7, rpb-8, rpb-9, rpc-1, rpc-11, rpc-2, rpl-10a, rpl-11.2, rpl-12, rpl-13, rpl-14, rpl-15,
rpl-17, rpl-21, rpl-22, rpl-23A.1, rpl-23A.2, rpl-26, rpl-27, rpl-27A, rpl-28, rpl-29, rpl-3, rpl-30, rpl-31, rpl-32, rpl-34, rpl-35A, rpl-36, rpl-36A, rpl-37.1, rpl-37.2, rpl-37A, rpl-38, rpl-4, rpl-42, rpl-7,
rpl-8, rpl-9, rplp-0, rplp-2.1, rplp-2.2, rpn-11, rpn-13, rpoa-12, rpom-1, rps-12, rps-13, rps-14, rps-15, rps-15A, rps-16, rps-17, rps-18, rps-23, rps-26, rps-28, rps-3, rps-3A, rps-4, rps-5, rps-6,
rpt-4, rpt-5, rpt-6, rpy-1, rrc-1, rrf-2, rrp-1, rsa-2, rsbp-1, rsd-2, rsd-3, rsd-6, rskn-2, rsl-24D1, rsp-1, rsp-2, rsp-5, rsp-6, rsp-7, rsr-2, rsu-1, rsy-1, rtel-1, rtfo-1, sac-2,
sacm-1L, sad-1, saeg-1, sago-1, sago-2, sam-10, sam-4, sams-3, sams-4, sams-5, samt-1, san-1, sao-1, sap-140, sap-49, sars-2, sas-4, sas-5, sas-6, sax-3, sax-7, sbds-1, sbsp-1, sbt-1, sca-1,
scav-1, scav-2, scav-3, scav-5, scav-6, scc-2, scd-2, scl-1, scl-10, scl-11, scl-12, scl-14, scl-15, scl-19, scl-2, scl-20, scl-24, scl-3, scl-5, scl-7, scl-8, scly-1, scp-1, scpl-1, scpl-3,
scpl-4, scpr-1, scrm-2, scrm-3, scrm-4, scrm-5, scrm-6, scrm-7, scrm-8, scrt-1, scvp-1, scyl-1, sdc-1, sdc-2, sdc-3, sde-2, sdha-2, sdhd-1, sdn-1, sdz-1, sdz-10, sdz-11, sdz-12, sdz-18, sdz-24,
sdz-25, sdz-27, sdz-3, sdz-30, sdz-34, sdz-35, sdz-37, sdz-38, sdz-4, sdz-5, sdz-6, sdz-7, sea-2, seb-2, seb-3, sec-11, sec-20, sec-22, sec-3, sec-31, sec-5, sec-62, sek-4, sek-5, sel-10,
sel-12, sel-13, sel-2, sel-5, sel-7, sel-8, selt-1.2, sem-2, sem-5, semo-1, sep-1, sepa-1, ser-1, ser-2, ser-4, ser-5, ser-6, serp-1.1, serp-1.2, set-11, set-12, set-15, set-17, set-18, set-20,
set-24, set-25, set-26, set-28, set-30, set-31, set-4, set-9, seu-1, sft-4, sftb-2, sfxn-1.2, sfxn-5, sgo-1, shc-1, shc-2, shl-1, shpk-1, shq-1, shw-1, shw-3, siah-1, sid-1, sid-2, sid-3,
sid-5, simr-1, sinh-1, sip-1, sipa-1, sir-2.4, ska-1, ska-3, skih-2, skp-1, skpo-1, skpo-2, skpt-1, skr-13, skr-15, skr-17, skr-19, skr-2, skr-20, skr-21, skr-6, skr-8, slc-17.3, slc-17.5, slc-17.7,
slc-17.9, slc-25A10, slc-25A21, slc-25A26, slc-25A29, slc-25A32, slc-25A42, slc-25A46, slc-25A51, slc-28.1, slc-28.2, slc-36.2, slc-36.5, slc-46A, slc-5A12, slc-9B.2, slcf-2, slcr-46.1, slcr-46.3, sld-2, sld-5, slfl-3, slfl-4, sli-1, slmp-1,
slo-1, slr-2, sly-1, sma-1, sma-10, sma-3, sma-4, sma-5, sma-9, smap-1, smc-4, smc-5, smd-1, smf-3, smg-3, smg-5, smg-7, smgl-2, smi-1, smk-1, smo-1, smr-1, smrc-1, smrn-1, sms-1,
sms-5, smut-1, smz-1, sna-2, sna-3, snai-1, snap-29, snb-5, snb-6, snb-7, snf-1, snf-6, snf-8, snf-9, snfc-5, sng-1, snn-1, snpc-1.1, snpn-1, snr-3, snr-4, snrp-27, snrp-3, snrp-40.2, snt-1,
snt-2, snt-4, snt-7, snu-23, snu-66, snx-13, soap-1, soc-1, soc-2, soc-3, sod-1, sod-2, somi-1, sop-2, sop-3, sor-3, sorb-1, sorf-1, sosi-1, sox-3, spas-1, spat-3, spc-2, spch-3, spcs-1,
spcs-2, spcs-3, spd-1, spd-3, spd-5, spdl-1, spe-17, spe-19, spe-21, spe-27, spe-29, spe-36, spe-38, spe-4, spe-40, spe-41, spe-43, spe-44, spe-49, spe-5, spe-51, spe-54, spe-55, spe-9, spex-1,
spex-3, spg-20, spgt-1, spi-3, spig-12, spig-14, spig-15, spig-17, spig-18, spig-20, spig-4, spig-5, spin-1, spin-3, spin-4, spk-1, spl-1, spl-2, spl-3, spp-10, spp-14, spp-16, spp-17, spp-18, spp-2,
spp-22, spp-23, spp-25, spp-30, spp-5, spp-6, spp-8, spp-9, spr-2, spr-4, spr-5, sprr-1, sprr-2, spsb-1, spsp-1, spt-16, spt-4, spt-5, sptf-3, sptl-1, sptl-2, sptl-3, sqd-1, sqr-1, sqrd-1,
sqst-1, sqst-4, sqv-1, sqv-5, sqv-6, sqv-7, sqv-8, sra-1, sra-12, sra-13, sra-2, sra-20, sra-21, sra-22, sra-23, sra-25, sra-28, sra-3, sra-30, sra-31, sra-32, sra-33, sra-34, sra-38, sra-7,
sra-9, srab-1, srab-12, srab-13, srab-14, srab-17, srab-20, srab-21, srab-24, srab-25, srab-26, srab-3, srab-4, srab-6, srab-7, srap-1, srb-1, srb-13, srb-15, srb-16, srb-17, srb-18, srb-19, srb-2, srb-3,
srb-6, srb-7, srb-8, srb-9, srbc-1, srbc-12, srbc-14, srbc-2, srbc-20, srbc-26, srbc-27, srbc-29, srbc-3, srbc-30, srbc-31, srbc-32, srbc-33, srbc-38, srbc-39, srbc-45, srbc-50, srbc-51, srbc-57, srbc-58, srbc-63,
srbc-64, srbc-67, srbc-68, srbc-70, srbc-71, srbc-76, srbc-77, srbc-8, srbc-81, srbc-84, src-1, src-2, srd-10, srd-12, srd-13, srd-16, srd-17, srd-18, srd-2, srd-20, srd-21, srd-23, srd-25, srd-29, srd-3,
srd-31, srd-33, srd-35, srd-36, srd-38, srd-40, srd-43, srd-45, srd-48, srd-49, srd-5, srd-50, srd-53, srd-54, srd-55, srd-56, srd-58, srd-60, srd-61, srd-64, srd-65, srd-7, srd-73, srd-74, srd-75,
srd-8, srd-9, srdf-2.1, srdf-2.2, srdf-3, srdh-1, sre-1, sre-13, sre-15, sre-2, sre-20, sre-21, sre-22, sre-24, sre-30, sre-31, sre-32, sre-34, sre-36, sre-37, sre-38, sre-39, sre-40, sre-41, sre-42,
sre-45, sre-46, sre-48, sre-50, sre-52, sre-53, sre-54, sre-55, sre-8, srf-3, srf-5, srfb-1, srg-1, srg-11, srg-13, srg-23, srg-24, srg-26, srg-28, srg-29, srg-30, srg-31, srg-32, srg-33, srg-38,
srg-42, srg-48, srg-50, srg-51, srg-53, srg-55, srg-57, srg-58, srg-59, srg-62, srg-64, srg-66, srg-68, srg-69, srg-8, srg-9, srh-10, srh-100, srh-102, srh-104, srh-105, srh-11, srh-112, srh-113, srh-116,
srh-119, srh-130, srh-139, srh-140, srh-142, srh-145, srh-148, srh-149, srh-15, srh-154, srh-159, srh-165, srh-167, srh-169, srh-170, srh-174, srh-177, srh-178, srh-180, srh-181, srh-184, srh-185, srh-187, srh-190, srh-192,
srh-193, srh-194, srh-195, srh-20, srh-203, srh-204, srh-21, srh-211, srh-212, srh-214, srh-215, srh-216, srh-218, srh-22, srh-229, srh-23, srh-231, srh-233, srh-234, srh-235, srh-236, srh-237, srh-24, srh-241, srh-246,
srh-248, srh-25, srh-251, srh-252, srh-255, srh-257, srh-258, srh-261, srh-265, srh-27, srh-270, srh-271, srh-274, srh-275, srh-28, srh-281, srh-282, srh-283, srh-284, srh-287, srh-289, srh-292, srh-296, srh-297, srh-3,
srh-30, srh-300, srh-303, srh-304, srh-305, srh-308, srh-31, srh-33, srh-34, srh-37, srh-38, srh-39, srh-4, srh-40, srh-42, srh-44, srh-45, srh-46, srh-47, srh-48, srh-49, srh-5, srh-50, srh-51, srh-52,
srh-55, srh-56, srh-57, srh-59, srh-60, srh-62, srh-63, srh-69, srh-70, srh-71, srh-74, srh-76, srh-77, srh-79, srh-8, srh-80, srh-82, srh-83, srh-89, srh-92, srh-95, srh-97, srh-98, sri-10, sri-11,
sri-12, sri-13, sri-14, sri-15, sri-16, sri-17, sri-18, sri-19, sri-2, sri-20, sri-21, sri-24, sri-25, sri-27, sri-30, sri-31, sri-33, sri-36, sri-37, sri-42, sri-43, sri-47, sri-5, sri-50, sri-53,
sri-54, sri-57, sri-60, sri-63, sri-67, sri-69, sri-7, sri-71, sri-78, sri-9, srj-1, srj-10, srj-11, srj-14, srj-15, srj-18, srj-19, srj-20, srj-22, srj-23, srj-24, srj-25, srj-26, srj-27, srj-37,
srj-50, srj-7, srlf-1, srlf-10, srlf-11, srlf-12, srlf-14, srlf-17, srlf-19, srlf-2, srlf-24, srlf-26, srlf-27, srlf-3, srlf-31, srlf-35, srlf-36, srlf-37, srlf-6, srlf-7, srlf-9, srm-1, srm-3, srp-3, srp-5,
srp-6, srpa-72, srr-10, srr-2, srr-3, srr-5, srr-6, srr-7, srr-8, srr-9, srrt-1, srsx-10, srsx-12, srsx-14, srsx-15, srsx-16, srsx-17, srsx-18, srsx-25, srsx-26, srsx-28, srsx-29, srsx-30, srsx-32, srsx-33,
srsx-34, srsx-35, srsx-40, srsx-7, srt-11, srt-12, srt-13, srt-15, srt-17, srt-20, srt-22, srt-23, srt-24, srt-26, srt-3, srt-30, srt-31, srt-32, srt-33, srt-37, srt-39, srt-4, srt-40, srt-43, srt-45,
srt-48, srt-49, srt-5, srt-50, srt-52, srt-54, srt-59, srt-6, srt-61, srt-62, srt-64, srt-65, srt-67, srt-68, srt-70, srt-74, sru-1, sru-12, sru-18, sru-20, sru-27, sru-29, sru-3, sru-30, sru-31,
sru-33, sru-35, sru-36, sru-37, sru-4, sru-42, sru-44, sru-45, sru-47, sru-48, sru-6, sru-8, sru-9, srv-1, srv-11, srv-13, srv-15, srv-16, srv-17, srv-19, srv-22, srv-24, srv-25, srv-3, srv-30,
srv-31, srv-32, srv-34, srv-5, srv-7, srv-8, srw-1, srw-10, srw-100, srw-101, srw-102, srw-103, srw-107, srw-11, srw-111, srw-115, srw-118, srw-119, srw-122, srw-123, srw-124, srw-127, srw-130, srw-133, srw-134,
srw-137, srw-138, srw-14, srw-141, srw-142, srw-143, srw-144, srw-15, srw-16, srw-17, srw-19, srw-21, srw-22, srw-23, srw-26, srw-3, srw-31, srw-36, srw-38, srw-4, srw-47, srw-51, srw-53, srw-54, srw-56,
srw-57, srw-58, srw-59, srw-60, srw-61, srw-62, srw-63, srw-65, srw-68, srw-7, srw-73, srw-75, srw-77, srw-79, srw-8, srw-82, srw-83, srw-84, srw-85, srw-87, srw-89, srw-9, srw-95, srw-96, srw-97,
srw-98, srx-10, srx-101, srx-102, srx-104, srx-105, srx-108, srx-111, srx-113, srx-115, srx-116, srx-118, srx-121, srx-122, srx-125, srx-128, srx-130, srx-131, srx-133, srx-135, srx-136, srx-14, srx-18, srx-20, srx-21,
srx-28, srx-3, srx-34, srx-35, srx-36, srx-38, srx-39, srx-4, srx-42, srx-43, srx-46, srx-47, srx-5, srx-51, srx-54, srx-55, srx-59, srx-6, srx-64, srx-65, srx-68, srx-73, srx-74, srx-78, srx-80,
srx-85, srx-87, srx-88, srx-89, srx-90, srx-93, srx-95, srx-97, srx-98, srxa-1, srxa-14, srxa-15, srxa-16, srxa-19, srxa-4, srxa-9, srz-1, srz-10, srz-102, srz-103, srz-104, srz-105, srz-11, srz-12, srz-13,
srz-14, srz-15, srz-18, srz-20, srz-23, srz-25, srz-28, srz-29, srz-32, srz-37, srz-38, srz-42, srz-44, srz-48, srz-5, srz-56, srz-58, srz-6, srz-60, srz-61, srz-63, srz-64, srz-67, srz-70, srz-72,
srz-74, srz-75, srz-79, srz-8, srz-82, srz-9, srz-90, srz-94, srz-96, ssb-1, sshk-1, ssna-1, ssp-11, ssp-16, ssp-19, ssp-31, ssp-32, ssp-33, ssp-36, ssp-9, ssq-2, ssq-3, ssq-4, sss-1, sss-2,
sssh-1, sst-20, ssu-1, ssu-2, ssup-72, sta-1, sta-2, stam-1, stau-1, stc-1, stdh-2, stdh-3, stg-1, stg-2, stha-3, sti-1, stn-1, sto-6, str-1, str-10, str-101, str-103, str-109, str-111, str-113,
str-114, str-115, str-116, str-12, str-120, str-122, str-124, str-125, str-129, str-131, str-135, str-138, str-141, str-149, str-150, str-153, str-154, str-16, str-162, str-163, str-164, str-165, str-171, str-173, str-174,
str-175, str-178, str-180, str-181, str-182, str-183, str-187, str-188, str-19, str-193, str-196, str-198, str-200, str-206, str-207, str-211, str-214, str-221, str-222, str-224, str-225, str-226, str-227, str-228, str-229,
str-230, str-231, str-233, str-236, str-244, str-246, str-25, str-253, str-255, str-256, str-257, str-258, str-262, str-264, str-267, str-28, str-3, str-30, str-31, str-33, str-37, str-41, str-44, str-45, str-47,
str-48, str-5, str-55, str-56, str-57, str-6, str-61, str-68, str-73, str-74, str-77, str-78, str-79, str-8, str-82, str-83, str-86, str-87, str-88, str-89, str-96, str-97, str-99, strl-1, strm-1,
strt-10, strt-7, sucg-1, sucl-1, suds-3, suex-1, suex-2, suf-1, sul-1, sul-2, sulp-2, sulp-4, sulp-5, sulp-6, sulp-7, sumv-1, sun-1, suox-1, sup-10, sup-17, sup-18, sup-36, sup-37, sups-1, sur-2,
sur-7, suro-1, sut-1, sut-2, svh-1, svh-11, swan-1, swan-2, swm-1, swp-1, sws-1, swsn-2.2, swsn-3, swsn-4, swsn-7, swt-1, swt-2, swt-4, swt-5, swt-6, syd-9, syf-3, sygl-1, syp-1, syp-2,
syp-4, sys-1, sysm-1, syx-17, syx-18, syx-2, syx-3, syx-5, szy-5, T01B10.5, T01B4.3, T01C1.4, T01C3.11, T01C4.8, T01C8.2, T01C8.3, T01D1.4, T01D3.3, T01D3.6, T01E8.1, T01G1.2, T01G5.7, T01G5.8, T01G6.1, T01G6.10
